GO term: regulation of cell projection assembly
Species: Macaca mulatta
Database: Gene Ontology annotations
Description: Any process that modulates the rate, frequency, or extent of cell projection assembly.
Identifier: GO:0060491
Parent terms: is a regulation of cell projection organization; is a regulation of cellular component biogenesis
Regulates: regulates cell projection assembly
Child terms with annotated genes: regulation of plasma membrane bounded cell projection assembly (155)
Aspect: biological process
Evidence codes: IBA biological aspect of ancestor; IEA electronic annotation

Genes annotated directly (1):
- FAM110C (family with sequence similarity 110 member C): involved in, IBA; IEA

Further genes annotated to more specific terms (155):
RHOQ, MYO3A, HRAS, ATG5, RCC2, EVL, AKIRIN1, WAS, ANLN, IFT88, ENTR1, PLPPR5, ARF6, YAP1, DYNC2LI1, EPS8L1, IFT140, ACTR2, KANK1, TLR9, GSK3B, ATG3, KIF24, CYFIP1, CSF2,
TMEM216, ABI3, PRKCD, TBC1D30, ARHGAP24, RABL3, CDC42EP4, ARHGAP35, TRIM32, RAB11A, TWF1, CCP110, DAAM2, RAB11B, SAXO1, GAP43, KIF9, LIMK2, CORO1C, DEF8, CEP97, MAPK15, ODF2L, RBX1, GDI2,
NCKAP1, RAB17, WDR44, GPM6A, RAP1GAP, DCDC2, A0A1D5RJ78, CEP128, DMTN, BRK1, ACTR3, KCTD10, FUZ, DOCK11, DPCD, CCL21, RAPGEF2, RAB11FIP3, TNF, ABITRAM, RABEP2, HRG, CUL3, KATNIP, CROCC,
RALA, SH3YL1, TCHP, CEP135, C7H15orf62, NEURL1, P2RX7, AKT1, F2RL1, ODAD3, MARK4, TAPT1, PIK3R1, MIEN1, TRPM2, WASF2, PALM, RAC2, EPS8L2, CDC42EP1, MARCHF7, SEPTIN7, COBL, PLEK2, PODXL,
A0A5F8AKZ2, SDCCAG8, PPP1R35, RAB10, CERS5, MYO3B, EVI5L, NRP1, PLCE1, IL5, CCDC88A, EPS8L3, EPHA2, MPHOSPH9, CDC42, HCK, SYNE1, TBC1D7, TNIK, CEP120, ATP8B1, DYNLT2B, STAP1, EPS8, ODF2,
FER, KCTD17, CDC42EP3, MYO10, MNS1, SEPTIN9, CDKL5, CNTROB, OMA1, TESK1, RAP2A, FSCN1, ZMYND10, MSTN, NDEL1, MCIDAS, IFT20, FNBP1L, SLIT2, ARAP1, CARMIL2, CDK10, RAPGEF6, AVIL, WNT1,
LUZP1, PLEKHM1, FMR1, DPYSL3, PFN1
